B3GALT2 (Homo sapiens): relations recorded in curated interaction databases

B3GALT2 interacts with APOB (BioGRID) [PMID 26186194]; CLN3 (BioGRID) [PMID 26186194]; GNPTAB (IntAct/BioGRID) [PMID 26186194, 28514442, 33961781]; GNPTG (BioGRID) [PMID 26186194]; IGF2R (BioGRID) [PMID 33961781]; IPO13 (IntAct/BioGRID) [PMID 26186194, 28514442, 33961781]; LRP5 (IntAct/BioGRID) [PMID 26186194, 28514442]; LTN1 (IntAct/BioGRID) [PMID 26186194, 28514442, 33961781]; MRS2 (BioGRID) [PMID 26186194]; SNX22 (IntAct/BioGRID) [PMID 21988832]; TMEM259 (IntAct/BioGRID) [PMID 26186194, 28514442, 33961781].